# Cerebellar ataxia with neuropathy and bilateral vestibular areflexia syndrome ORPHA:504476

Organism: Homo sapiens
Source: Enrichr library Orphanet Augmented 2021
Set type: genes associated with a disease
Resource: http://www.orphadata.org/

Genes (101):
DDX46 PRPF40A ANAPC1 PTPN11 DNA2 ATAD5 ZGRF1 PSIP1 HNRNPU MSH2 XRCC5 FUBP1 MCM8 PAICS THOC2 TPR CCDC138 PMS1 PDS5A TOPBP1 RAD54B RAD50 XRCC2 ATAD2 NUCKS1
KNL1 SMC3 SMC4 CIP2A WRN WDHD1 RIF1 CENPF NSD2 CEP78 XPO1 BRCA1 MPHOSPH9 PRKDC BDP1 HAUS6 DDX10 CKAP2 BMS1 MATR3 NPM1 PHF6 HELLS KIF11 ASPM
NUP155 MMS22L WDR3 GSTCD ESF1 SUPT16H POLQ CENPE CPAP CLSPN MTBP UTP20 BRIP1 POLA1 CCAR1 RRM1 SMC6 CKAP5 USP1 BAZ1B PPAT HNRNPR KNTC1 SMC2 NUP107
KIF20B U2SURP SASS6 BCLAF1 CEP57 FANCM SYNCRIP CTDSPL2 BRCA2 ZZZ3 RFC1 NAA15 SMARCA5 KIF15 CASP8AP2 CEP152 MSH6 SKP2 NASP MTREX CEP295 KIF14 SMARCAD1 SGO2 GMPS
SUV39H2
